GHET1 (Homo sapiens): relations recorded in curated interaction databases

GHET1 interacts with HNRNPA1 (BioGRID) [PMID 30988076]; NPM1 (BioGRID) [PMID 30988076]; PRMT5 (BioGRID) [PMID 30988076]; RARA (BioGRID) [PMID 30988076]; RPL6 (BioGRID) [PMID 30988076]; RPS7 (BioGRID) [PMID 30988076]; VHL (BioGRID) [PMID 30988076].